# response to organonitrogen compound (GO:0010243)

Organism: Rattus norvegicus
Source: miEAA, GO Annotations indirect mature

microRNAs (17):
- rno-miR-132-3p
- rno-miR-16-5p
- rno-miR-181a-5p
- rno-miR-200a-3p
- rno-miR-203a-3p
- rno-miR-212-3p
- rno-miR-26b-5p
- rno-miR-290
- rno-miR-292-5p
- rno-miR-30a-5p
- rno-miR-30b-5p
- rno-miR-30c-5p
- rno-miR-322-5p
- rno-miR-34a-3p
- rno-miR-34a-5p
- rno-miR-93-5p
- rno-miR-98-5p
